# methionine adenosyltransferase complex

Organism: Sus scrofa
Source: Gene Ontology annotations
Aspect: cellular component
Evidence codes: IEA electronic annotation

A multimeric enzyme complex composed of variable numbers of catalytic alpha subunits, and noncatalytic beta subunits. The beta subunits are believed to have a regulatory function. The enzyme complex catalyzes the synthesis of S-adenosylmethionine (AdoMet), which is the major methyl group donor, participating in the methylation of proteins, DNA, RNA, phospholipids, and other small molecules.

Genes annotated directly (1):
- MAT2A (methionine adenosyltransferase 2A): part of, IEA

Identifier: GO:0048269
Synonyms: MAT complex
Parent terms: is a intracellular protein-containing complex; is a transferase complex
